microRNA set: NONHSAG036740
Species: Homo sapiens
Database: miEAA, NPInter mature

microRNAs (58):
- hsa-miR-224-5p
- hsa-miR-22-3p
- hsa-miR-192-3p
- hsa-miR-329-3p
- hsa-miR-144-3p
- hsa-miR-146b-5p
- hsa-miR-129-5p
- hsa-miR-301b-3p
- hsa-miR-300
- hsa-miR-19b-1-5p
- hsa-miR-493-5p
- hsa-miR-542-3p
- hsa-miR-494-3p
- hsa-miR-320d
- hsa-miR-18a-3p
- hsa-miR-425-5p
- hsa-miR-15b-5p
- hsa-miR-503-3p
- hsa-miR-146a-3p
- hsa-miR-204-3p
- hsa-miR-301a-3p
- hsa-miR-215-5p
- hsa-miR-7-2-3p
- hsa-miR-103a-2-5p
- hsa-miR-3666
- hsa-miR-3129-5p
- hsa-miR-370-3p
- hsa-miR-320b
- hsa-miR-33b-3p
- hsa-miR-433-3p
- hsa-miR-4295
- hsa-miR-4458
- hsa-miR-382-5p
- hsa-miR-362-5p
- hsa-miR-374a-3p
- hsa-miR-4644
- hsa-miR-668-3p
- hsa-miR-195-3p
- hsa-miR-140-3p
- hsa-miR-424-5p
- hsa-miR-369-3p
- hsa-miR-4735-5p
- hsa-miR-199a-5p
- hsa-miR-409-5p
- hsa-miR-18b-5p
- hsa-miR-328-3p
- hsa-miR-454-3p
- hsa-miR-4500
- hsa-miR-543
- hsa-miR-199b-5p
- hsa-miR-497-3p
- hsa-miR-320c
- hsa-miR-582-3p
- hsa-miR-16-1-3p
- hsa-miR-340-5p
- hsa-miR-374b-3p
- hsa-miR-6835-3p
- hsa-miR-33a-3p
